Organism: Mus musculus
Source: miEAA, GO Annotations indirect mature

microRNAs (1):
- mmu-miR-181a-5p

microRNA set: Swi5-Sfr1 complex (GO:0032798)
